autosomal dominant vitreoretinochoroidopathy
Xenopus laevis, Alliance of Genome Resources disease annotations

A hereditary retinal dystrophy characterized by abnormal chorioretinal hypopigmentation and hyperpigmentation typically lying between the vortex veins and the ora serrata for 360 degrees and other ocular developmental anomalies that has material basis in heterozygous mutation in the BEST1 gene on chromosome 11q12.3.

Identifier: DOID:0111569
Synonyms: ADVIRC; Vitreoretinochoroidopathy; Vitreoretinochoroidopathy, Autosomal Dominant, With Nanophthalmos; Vitreoretinochoroidopathy dominant; vitreoretinochoroidopathy with microcornea, glaucoma, and cataract; VRCP
Parent terms: is a autosomal dominant disease; is a choroid disease; is a hereditary retinal dystrophy
Evidence codes: IEA electronic annotation

Associated genes (2):
- best1.S (bestrophin 1 S homeolog): implicated via orthology, IEA based on BEST1 (Hsa)
- best1.L (bestrophin 1 L homeolog): implicated via orthology, IEA based on BEST1 (Hsa)
